Gene list: increased mast cell number
Species: Mus musculus (genes given as human orthologs)
Database: Harmonizome dataset MPO Gene-Phenotype Associations
Description: greater than expected number of the cells that are found in almost all tissues, containing numerous basophilic granules and capable of releasing large amounts of histamine and heparin upon activation (Mammalian Phenotype Ontology, MP_0000324)
Link: http://www.informatics.jax.org/searches/Phat.cgi?id=MP:0000324
Set type: phenotype
Association: gene-phenotype associations from phenotyping studies of knockout mice
Measurement: association by various assays depending on phenotype

Genes (11):
AGR2 DSG3 FBN1 KIT KITLG LYN RABGEF1 SELE SHARPIN SPRED1 TBXT
